# Polydipsia

Organism: Homo sapiens
Source: Rat Genome Database disease ontology annotations
Evidence codes: EXP inferred from experiment; IAGP association of genotype and phenotype

Excessive thirst manifested by excessive fluid intake. It is characteristic of many diseases such as DIABETES MELLITUS; DIABETES INSIPIDUS; and NEPHROGENIC DIABETES INSIPIDUS. The condition may be psychogenic in origin.

Genes annotated directly (13):
- CYP11B2 (cytochrome P450 family 11 subfamily B member 2): IAGP from ClinVar PMID:15240589
- LEP (leptin): EXP from CTD PMID:25086370
- KCNQ4 (potassium voltage-gated channel subfamily Q member 4): IAGP from ClinVar PMID:25741868
- SLC4A1 (solute carrier family 4 member 1 (Diego blood group)): IAGP from ClinVar PMID:11934690
- HNF1B (HNF1 homeobox B): IAGP from ClinVar PMID:25741868
- HNF4A (hepatocyte nuclear factor 4 alpha): IAGP from ClinVar PMID:10768098
- ATP6V0A4 (ATPase H+ transporting V0 subunit a4): IAGP from ClinVar PMID:25741868
- SETD5 (SET domain containing 5): IAGP from ClinVar PMID:28492532
- AVPR2 (arginine vasopressin receptor 2): IAGP from ClinVar PMID:10770218; IAGP from ClinVar PMID:1303257
- PDX1 (pancreatic and duodenal homeobox 1): IAGP from ClinVar PMID:25741868
- LEPR (leptin receptor): EXP from CTD PMID:30689163
- ABCC8 (ATP binding cassette subfamily C member 8): IAGP from ClinVar PMID:10204114
- CLCN5 (Cl-/H+ antiporter 5): IAGP from ClinVar

Identifier: DOID:9006727
Synonyms: Polydipsias
Parent terms: is a Signs and Symptoms; is a Pathologic Processes
